AT1G14580 binding targets
Arabidopsis thaliana, Plant Cistrome DAP-seq (O'Malley et al. 2016)

Family: C2H2
Product: C2H2-like zinc finger protein
GEO sample: GSM1925230
Assay: DAP-seq on native, methylated leaf genomic DNA
Peaks: 280
Target rule: peak summit from 1,000 bp upstream to 200 bp downstream of the gene start

Genes with a peak near their start (140):
AT4G37240, AT3G54440, AT4G32175, WNK2, AT5G16350, PHYB, AT3G50695, FH8, BAM1, AT1G22810, IRT2, AT4G28260, AT1G70750, VIP2, MAF5, AT5G65445, AGO1, AT1G77885, HAOX1, RAB18, NAC077, TRI, AT2G33720, AT5G16340, AT3G51220,
AT5G35560, AT2G31560, TOPP2, AT5G41920, AT5G02570, OZF2, AT2G35820, AT5G45700, NAGS1, HSP60-3A, AT5G49120, AT3G41761, TUB8, AT2G47410, AT3G13000, NAP, CRS1, AT1G54520, AT4G29100, PAO1, HB-12, TBL7, NEK1, AT2G23690, AT3G59940,
AT5G08520, NDL2, BGAL14, MT2A, AT5G05180, AT3G01930, AT1G77790, AT3G14140, AT1G34570, AT3G50880, AT2G31550, AT4G19670, WRKY11, AT3G50800, AT2G28120, IDD2, AT5G28830, AT2G27800, AT5G40140, AT2G33200, AT4G29310, AT3G57980, AT2G43930, ECB2, UPS2,
RHA1B, PP5.2, CRR4, AT4G20250, AT4G16260, UBP17, AT3G48410, AT1G22830, AT3G52561, AT3G04850, AT3G10116, AT4G14310, AT1G77800, AT2G24350, NAT12, AT2G30020, AT2G19146, AT5G39770, LCR7, AT1G58110, AT4G14315, AT1G54420, AT1G10310, AT3G05830, AT2G30600,
AT1G62420, AT3G22070, AT1G47780, AT5G05795, AT1G54410, WRKY9, WOX13, AT5G39785, AT5G03220, AT3G63006, CEV1, AT1G14450, AT5G44680, ALDH2B4, AT2G32415, INVH, CAM1, AT1G67520, RPT2, AT5G05790, AT1G77420, AT2G01023, AT4G11355, NAC049, APC10,
AT1G20310, PLP3b, AAE15, AT3G63003, AT1G22882, AT4G21970, EBP, VFB1, AT1G30200, AT5G03230, CYS2, SRS, HOL2, ADR1, MIR404
